Organism: Saccharomyces cerevisiae
Source: YeastEnrichr library PPI Hubs BioGRID 2018
Set type: interaction partners of the named gene

Genes (61):
- AGP1 (amino acid transporter AGP1)
- AVT4 (Avt4p)
- BFR1 (Bfr1p)
- BSD2 (Bsd2p)
- CAN1 (arginine permease CAN1)
- CBC2 (nuclear cap-binding protein subunit CBC2)
- CCDC155
- CDC14 (phosphoprotein phosphatase CDC14)
- CHS7 (Chs7p)
- COP1 (coatomer subunit alpha)
- COS8 (Cos8p)
- CREB3L1
- DHH1 (DExD/H-box ATP-dependent RNA helicase DHH1)
- ELO2 (fatty acid elongase ELO2)
- ELO3 (fatty acid elongase ELO3)
- EMC5 (Emc5p)
- EMP24 (Emp24p)
- ERG11 (sterol 14-demethylase)
- ERG25 (methylsterol monooxygenase)
- ERG29 (Erg29p)
- ERP2 (Erp2p)
- FET3 (ferroxidase FET3)
- FET5 (ferroxidase FET5)
- FUS3 (mitogen-activated serine/threonine-protein kinase FUS3)
- GAS3 (putative 1,3-beta-glucanosyltransferase)
- GPI2 (phosphatidylinositol N-acetylglucosaminyltransferase)
- GPI8 (GPI-anchor transamidase)
- GTT1 (bifunctional glutathione transferase/peroxidase)
- HSP82 (Hsp90 family chaperone HSP82)
- KAP123 (karyopherin KAP123)
- KTR1 (alpha-1,2-mannosyltransferase KTR1)
- LAC1 (sphingosine N-acyltransferase LAC1)
- MGA2 (Mga2p)
- NSG1 (Nsg1p)
- NUP84 (Nup84p)
- PDR10 (ATP-binding cassette multidrug transporter PDR10)
- PEX29 (Pex29p)
- PHO84 (phosphate transporter PHO84)
- PMP2 (proteolipid ATPase)
- PMP3 (Pmp3p)
- PMT1 (dolichyl-phosphate-mannose-protein mannosyltransferase PMT1)
- POM34 (Pom34p)
- PUF2 (Puf2p)
- SHR3 (Shr3p)
- SND3 (Snd3p)
- SPC1 (signal peptidase complex subunit SPC1)
- SSH1 (Ssh1p)
- STE14 (protein-S-isoprenylcysteine carboxyl O-methyltransferase)
- SUR2 (sphingosine hydroxylase)
- TAT1 (amino acid transporter TAT1)
- TNA1 (Tna1p)
- TSC13 (trans-2-enoyl-CoA reductase (NADPH) TSC13)
- UIP3 (DUP240 family protein UIP3)
- VAM6 (Vam6p)
- WBP1 (dolichyl-diphosphooligosaccharide-protein glycotransferase)
- YET1 (Yet1p)
- YHL042W (uncharacterized protein)
- YHR140W (uncharacterized protein)
- YKU80 (ATP-dependent DNA helicase YKU80)
- YPC1 (phytoceramidase)
- YPL264C (uncharacterized protein)

Set: PHO86
